GO term: regulation of translational initiation by eIF2 alpha phosphorylation
Species: Mus musculus
Database: Gene Ontology annotations
Description: Any process that modulates the frequency, rate or extent of translation initiation in response to stress by the phosphorylation of eIF2 alpha.
Identifier: GO:0010998
Synonyms: eIF2 alpha phosphorylation in response to stress; regulation of translational initiation by eIF2 alpha phosphorylation in response to stress
Parent terms: is a protein phosphorylation; is a regulation of translational initiation in response to stress
Child terms with annotated genes: eiF2alpha phosphorylation in response to endoplasmic reticulum stress (1)
Aspect: biological process
Evidence codes: IDA direct assay; IMP mutant phenotype; ISO sequence orthology

Genes annotated directly (2):
- Eif2ak4 (eukaryotic translation initiation factor 2 alpha kinase 4): involved in, IDA PMID:10655230; IMP PMID:11106749; IDA PMID:12176355; IMP PMID:16121183; 3 more
- Eif2ak3 (eukaryotic translation initiation factor 2 alpha kinase 3): involved in, IMP PMID:11106749
